# copper chaperone activity

Organism: Caenorhabditis elegans
Source: Gene Ontology annotations
Aspect: molecular function
Evidence codes: IBA biological aspect of ancestor; IEA electronic annotation

Directly binding to and delivering copper ions to a target protein.

Genes annotated directly (2):
- cox-17 (Cytochrome c oxidase copper chaperone): enables, IEA; IBA
- sco-1 (Thioredoxin domain-containing protein): enables, IEA

Identifier: GO:0016531
Synonyms: copper carrier activity
Parent terms: is a metallochaperone activity
